Organism: Caenorhabditis elegans
Source: Gene Ontology annotations
Aspect: biological process
Evidence codes: IDA direct assay

Genes annotated directly (1):
- brc-2 (DNA repair protein brc-2): involved in, IDA PMID:16843491

Further genes annotated to more specific terms (2):
- com-1 (DNA endonuclease activator Ctp1 C-terminal domain-containing protein)
- helq-1 (Helicase POLQ-like)

GO term: double-strand break repair via single-strand annealing
Repair of a DSB made between two repeated sequences oriented in the same direction occurs primarily by the single strand annealing pathway. The ends of the break are processed by a 5' to 3' exonuclease, exposing complementary single-strand regions of the direct repeats that can anneal, resulting in a deletion of the unique DNA between the direct repeats.
Identifier: GO:0045002
Parent terms: is a double-strand break repair
Child terms with annotated genes: DNA double-strand break processing involved in repair via single-strand annealing (2)
